Organism: Homo sapiens
Source: KEA3, GTEx.coexp library
Content: genes co-expressed with the kinase across GTEx samples

Co-expressed genes (300):
APOBEC3G, TNFRSF13B, IRF8, HNRNPL, RUMY2, RPS19, XRCC5, RPLP0, DEPDC1B, MS4A1, SLAMF1, FBL, RACK1, TOPBP1, PTBP3, TEC, ARHGAP17, KIF11, BRCA2, CCR7, TP53, ANKRD33B, BRIP1, VHL, CDT1,
POU2F2, NUP50, GPR55, ZWINT, HLA-DOA, PFN1, PIF1, BTLA, SH3KBP1, MSH5, HEATR1, AQR, P2RY10, RPS2, MAP4K1, UBE2J1, CEPT1, RUMY4, MOB1A, HDAC1, ATAD5, IL21R, ITGA4, STIL, HLA-DRA,
FBXO46, DCLRE1C, M6PR, HELLS, RAD51AP1, ALG10B, BLNK, CD180, CD70, ZNF215, TMPO, IFI16, PTPN22, FAM111B, ZC3H12D, ANAPC1, TYMS, ANKRD13A, ZNF813, SLC35F2, EED, SP100, ZNF800, HLA-DOB, TNFAIP8,
MCM5, IFIH1, NRAS, TONSL, FANCI, FANCD2, RFWD3, LSM8, RCC2, KDM5A, WDHD1, SLAMF7, NFKB1, MCM2, PAX5, ELF4, CAPZA1, RAD18, CD27, HMGB2, ARID3A, PLCG2, IRAG2, POU2AF1, CEP152,
NCAPD2, SCAF4, GLYATL1B, NPAT, TMPPE, MALT1, SINHCAF, ADPGK, CLECL1, CD79A, CD40, FDXACB1, MASTL, TRIM14, RAB35, RNF4, ADCY7, CLEC2D, REL, POLD1, IRF4, HJURP, CEP135, MRE11, KIFC1,
MKI67, NEMP1, TLR10, GCSAM, DHX8, TGIF2, APOBEC3C, DGUOK-AS1, TDP1, EDRF1-AS1, BORA, WDFY4, TMEM87B, APOBEC3D, TCL1A, LMNB1, DHX15, FCRLA, UBL7-DT, NOL8, NAT10, TENT2, SPG11, DTL, FAAP24,
TNF, CSK, DDB2, RPS29, TAP1, LPXN, CASP2, PTBP1, BTK, ABRACL, BAZ1A, ZNF845, PTPN6, NUP205, BFSP2, LINC00426, MCOLN2, WDR76, LINC01480, MAN2B1, SEPTIN9, CDC42, RPS15A, EIF3D, MIS18BP1,
TNFRSF17, EZH2, MCM3, PIK3CD-AS2, LY75, EME1, STAT6, APOBEC3F, CD48, CENPM, SPIB, NCOA3, PROSER1, ZNF318, ERAP1, ZNF724, TCF3, SIT1, PARP4, SPN, TMEM156, XRCC2, FCRL5, TLR7, GEN1,
IQCB1, TTF2, KIF18B, SCIMP, E2F7, HASPIN, ORC1, QTRT2, HNRNPF, HLA-DQA1, PRPF40A, STK4, CDCA8, ZNF292, EXO1, LINC01215, BIRC3, AURKB, IL9R, FCMR, MMS22L, POLH, ACTR3, KDM2B, IRF5,
BAX, ELF1, CDK12, DRAM2, UBE2Z, SLAMF6, ARPC2, RAVER1, RPSA, NUSAP1, EIF2S3, HNRNPUL1, RHOH, DOCK2, MCUB, POLD3, RUMY1, PRRC2C, LINC00996, TRIM34, CDCA4, TCF19, TMSB4X, PSMB8, PCNA,
PI4K2B, CHEK1, HCP5, SNRPB, SP140, SUZ12, SLX4IP, TNFRSF13C, IKZF3, PSMB9, KNTC1, CCR6, FANCB, STAT1, SMARCC1, EDEM1, GPR15, RAB8A, PIM2, TIFA, MYBL2, ZCCHC7, TAP2, ZNF124, ALG10,
NLRC5, NFKBIE, UBR5, TRIM22, PABPC1, CENPK, HNRNPD, ESCO2, NECAP2, MTFR2, ZNF217, PNOC, POLQ, STAP1, SLFN13, CDCA7, ZNF107, CLEC17A, SGO1, OAS2, RMI2, CLIC1, CIITA, CNR2, BLK

Kinase: LRRK1 (leucine rich repeat kinase 1)
